Organism: Homo sapiens
Source: Harmonizome dataset HMDB Metabolites of Enzymes
Set type: metabolite
Association: protein-metabolite associations by manual literature curation
Measurement: association by literature curation

Genes (34):
APOA1, APOA4, APOA5, APOB, APOC3, APOE, CD36, CEL, CES1, CETP, CPT1A, CPT1B, CPT2, DGAT1, DGAT2, LIPA, LIPC, LIPE, LIPF, LIPG, LPL, MGLL, MOGAT1, MOGAT2, MOGAT3,
MTTP, P4HB, PLB1, PNLIP, PNLIPRP1, PNLIPRP2, PNPLA3, PNPLA4, SLC27A1

Set: TG(15:0/16:1(9Z)/20:2n6)
Link: http://www.hmdb.ca/metabolites/HMDB43208
